lung connective tissue development
Mus musculus, Gene Ontology annotations

The biological process whose specific outcome is the progression of lung connective tissue from an initial condition to its mature state. This process begins with the formation of lung connective tissue and ends with the mature structure. The lung connective tissue is a material made up of fibers forming a framework and support structure for the lungs.

Identifier: GO:0060427
Synonyms: pulmonary connective tissue development
Parent terms: is a connective tissue development; part of lung development
Aspect: biological process
Evidence codes: IMP mutant phenotype

Genes annotated directly (2):
- Rxfp1 (relaxin/insulin-like family peptide receptor 1): acts upstream of or within, IMP (results in development of lung connective tissue) PMID:15256493
- Fosl2 (fos-like antigen 2): acts upstream of or within, IMP PMID:31135379
